# GOBP_MITOCHONDRIAL_TRNA_PROCESSING

Organism: Mus musculus
Source: MSigDB 2026.2.Mm, GO biological process

mitochondrial tRNA processing

Members (14):
Trnt1 Trub2 Gtpbp3 Cdk5rap1 Trmt5 Trmt10c Prorp Hsd17b10 Trit1 Mto1 Trmu Rpusd4 Mettl8 Elac2

Exact source: GO:0090646
